Organism: Homo sapiens
Source: Enrichr library Orphanet Augmented 2021
Set type: genes associated with a disease
Resource: http://www.orphadata.org/

Genes (122):
HYDIN, CABP2, PCARE, CCDC30, ZNF844, CLRN1, RP1, BBIP1, CNGA3, BAZ2B, ZNF493, SAG, CFAP69, RP1L1, RBP3, GRM6, ATF6, GUCA1C, ANKRD12, MAK, C1orf141, UNC119, GABRR3, IMPG2, GNAT1,
ADAM9, SAMD7, SPEF2, DNAH2, TOGARAM2, NMNAT1, CPLX4, GUCA1A, ZC3H6, CDHR1, ZNF585A, AK9, RPGRIP1, SLC24A4, KCNB1, OPN1MW2, KIAA0825, GNL2P1, OPN1LW, RAB28, CFAP410, OMG, RCVRN, SEMA4A, RABGAP1L,
NEUROD4, RPGR, CRX, CCDC180, MARCHF1, EFHC1, PDE6H, FABP12, TTLL5, SLC4A5, AGO4, ZNF154, C9orf72, LRIT1, CACNA1F, POC1B, ADAM28, DRAM2, RGR, RS1, RIMS1, SLC12A6, ANKRD33, MYO3B, CACNA2D4,
GUCY2D, VSX2, CCDC13, OPN1MW, CABP4, CNGB1, PITPNM3, KIF27, TSPAN19, ABCA4, STK33, OR6B3, DNAH7, RASGEF1B, ZNF506, OPN1MW3, EFCAB12, ZNF333, RHO, PRPH2, AIPL1, CFAP418, PDC, DEFB119, SEC14L3,
BCLAF3, NPVF, CATSPER2, MCF2L2, RLBP1, AMY2B, SLC15A2, CCDC146, TET2, BSPH1, PROM1, ZPBP, PDE6A, GUCY2F, PDZPH1P, RAX2, LRIT2, CFAP221, CABP5, EYS, RD3, PDE6B

Set: Cone rod dystrophy ORPHA:1872
